Organism: Danio rerio
Source: Alliance of Genome Resources disease annotations
Evidence codes: IEA electronic annotation

Associated genes (1):
- il1fma (interleukin-1 family member A): implicated via orthology, IEA based on IL1RN (Hsa)

Disease: interleukin-1 receptor antagonist deficiency
An autoinflammatory disease characterized by joint swelling and pain, pustular rash, oral mucosal lesions, and fetal distress that has material basis in homozygous mutation in the IL1RN gene on chromosome 2q14.
Identifier: DOID:0061225
Synonyms: autoinflammatory disease due to interleukin-1 receptor antagonist deficiency; Chronic recurrent multifocal osteomyelitis 2, with periostitis and pustulosis; CRMO2; deficiency of interleukin(IL)-1 receptor antagonist; Deficiency of Interleukin-1 Receptor Antagonist; deficiency of interleukin-1 receptor antagonist (DIRA)
Parent terms: is a autosomal recessive disease; is a chronic recurrent multifocal osteomyelitis; is a Hereditary Autoinflammatory Diseases; is a periostitis
